Gene list: MAP3K12
Organism: Homo sapiens
Source: Harmonizome dataset Pathway Commons Protein-Protein Interactions
Set type: interacting protein
Association: protein-protein associations from low-throughput or high-throughput protein-protein interaction data
Measurement: association by data aggregation
mitogen-activated protein kinase kinase kinase 12. This gene encodes a member of the serine/threonine protein kinase family. This kinase contains a leucine-zipper domain and is predominately expressed in neuronal cells. The phosphorylation state of this kinase in synaptic terminals was shown to be regulated by membrane depolarization via calcineurin. This kinase forms heterodimers with leucine zipper containing transcription factors, such as cAMP responsive element binding protein (CREB) and MYC, and thus may play a regulatory role in PKA or retinoic acid induced neuronal differentiation. Alternatively spliced transcript variants encoding different proteins have been described.[provided by RefSeq, Jul 2010] (NCBI Entrez Gene Database, 7786)
Link: http://www.ncbi.nlm.nih.gov/gene/7786

Genes (25):
- RGS1 (regulator of G protein signaling 1)
- ELAVL1 (ELAV like RNA binding protein 1)
- HDAC6 (histone deacetylase 6)
- RPL18A (ribosomal protein L18a)
- MAPK11 (mitogen-activated protein kinase 11)
- HSP90AA1 (heat shock protein 90 alpha family class A member 1)
- HSP90AB1 (heat shock protein 90 alpha family class B member 1)
- FTL (ferritin light chain)
- MAPK6 (mitogen-activated protein kinase 6)
- FRA10AC1 (FRA10A associated CGG repeat 1)
- EGFR (epidermal growth factor receptor)
- AP2A1 (adaptor related protein complex 2 subunit alpha 1)
- MAP2K4 (mitogen-activated protein kinase kinase 4)
- TGM2 (transglutaminase 2)
- MAPK8IP2 (mitogen-activated protein kinase 8 interacting protein 2)
- TSC22D1 (TSC22 domain family member 1)
- MAP3K11 (mitogen-activated protein kinase kinase kinase 11)
- HSPA1B (heat shock protein family A (Hsp70) member 1B)
- SH3RF1 (SH3 domain containing ring finger 1)
- MBIP (MAP3K12 binding inhibitory protein 1)
- MAP2K7 (mitogen-activated protein kinase kinase 7)
- UBC (ubiquitin C)
- MAPK14 (mitogen-activated protein kinase 14)
- MAPK8IP1 (mitogen-activated protein kinase 8 interacting protein 1)
- MYL12B (myosin light chain 12B)
